Disease: autosomal recessive spinocerebellar ataxia 24
Species: Mus musculus
Database: Alliance of Genome Resources disease annotations
Description: An autosomal recessive cerebellar ataxia that has material basis in homozygous or compound heterozygous mutation in the UBA5 gene on chromosome 3q22.1.
Identifier: DOID:0111615
Synonyms: SCAR24
Parent terms: is a autosomal recessive cerebellar ataxia
Evidence codes: IEA electronic annotation

Associated genes (1):
- Uba5 (ubiquitin-like modifier activating enzyme 5): implicated via orthology, IEA based on UBA5 (Hsa), Uba5 (Dme)
